# MOSAIC LOSS OF CHROMOSOME Y (Y CHROMOSOME DOSAGE)

Organism: Homo sapiens
Source: Enrichr library GWAS Catalog 2025
Set type: genes mapped to variants associated with a trait
Resource: https://www.ebi.ac.uk/gwas

Genes (59):
- ADGRG5 (adhesion G protein-coupled receptor G5)
- ANGPTL2 (angiopoietin like 2)
- APOLD1 (apolipoprotein L domain containing 1)
- BCL2 (BCL2 apoptosis regulator)
- BCL2L1 (BCL2 like 1)
- BGLAP (bone gamma-carboxyglutamate protein)
- CD164 (CD164 molecule)
- CDKN1B (cyclin dependent kinase inhibitor 1B)
- CENPN (centromere protein N)
- CNEP1R1 (CTD nuclear envelope phosphatase 1 regulatory subunit 1)
- CXCR4 (C-X-C motif chemokine receptor 4)
- DLK1 (delta like non-canonical Notch ligand 1)
- EIF4E3 (eukaryotic translation initiation factor 4E family member 3)
- ESYT2 (extended synaptotagmin 2)
- FAM117A (family with sequence similarity 117 member A)
- FLT3LG (fms related receptor tyrosine kinase 3 ligand)
- HM13 (histocompatibility minor 13)
- HOXA9 (homeobox A9)
- IKZF1 (IKAROS family zinc finger 1)
- KANK1 (KN motif and ankyrin repeat domains 1)
- KCNQ1 (potassium voltage-gated channel subfamily Q member 1)
- LTBR (lymphotoxin beta receptor)
- MAD1L1 (mitotic arrest deficient 1 like 1)
- NCAPG2 (non-SMC condensin II complex subunit G2)
- NPAT (nuclear protein, coactivator of histone transcription)
- NREP (neuronal regeneration related protein)
- NRIP1 (nuclear receptor interacting protein 1)
- NSMAF (neutral sphingomyelinase activation associated factor)
- PLXNB1 (plexin B1)
- PMF1 (polyamine modulated factor 1)
- PMF1-BGLAP (PMF1-BGLAP readthrough)
- PRDM16 (PR/SET domain 16)
- PRR20B (proline rich 20B)
- PSMD13 (proteasome 26S subunit, non-ATPase 13)
- QKI (QKI, KH domain containing RNA binding)
- RALGPS1 (Ral GEF with PH domain and SH3 binding motif 1)
- RBPMS (RNA binding protein, mRNA processing factor)
- RNF19B (ring finger protein 19B)
- RPN1 (ribophorin I)
- RRAS2 (RAS related 2)
- SENP7 (SUMO specific peptidase 7)
- SETBP1 (SET binding protein 1)
- SPMIP7 (sperm microtubule inner protein 7)
- SPON1 (spondin 1)
- STMP1 (short transmembrane mitochondrial protein 1)
- STXBP4 (syntaxin binding protein 4)
- TAF8 (TATA-box binding protein associated factor 8)
- TCL1A (TCL1 family AKT coactivator A)
- TERT (telomerase reverse transcriptase)
- TMEM54 (transmembrane protein 54)
- TP53 (tumor protein p53)
- TPX2 (TPX2 microtubule nucleation factor)
- TREX1 (three prime repair exonuclease 1)
- TSC22D2 (TSC22 domain family member 2)
- TUNAR (transmembrane neural differentiation associated intracellular calcium regulator)
- USP25 (ubiquitin specific peptidase 25)
- WBP4 (WW domain binding protein 4)
- ZNF423 (zinc finger protein 423)
- ZNF462 (zinc finger protein 462)
